Organism: Homo sapiens
Source: DisGeNET, all sources
Class: Disease or Syndrome

Score 0.3 or more (1):
- TKT (transketolase)

Score 0.1 to 0.3 (1):
- PTGS2 (prostaglandin-endoperoxide synthase 2)

Score below 0.1, mostly text-mined (7):
- BDNF (brain derived neurotrophic factor)
- IFNG (interferon gamma)
- JAK2 (Janus kinase 2)
- MAPT (microtubule associated protein tau)
- KIAA0319 (KIAA0319)
- SMUG1 (single-strand-selective monofunctional uracil-DNA glycosylase 1)
- SLC19A3 (solute carrier family 19 member 3)

Disease: Wernicke Encephalopathy
UMLS: C0043121
